# ZNF670 (zinc finger protein 670)

Organism: Homo sapiens
Source: ChEA3 tissue library, circulatory
Content: genes co-expressed with the factor in samples of this tissue

Co-expressed genes (300):
PRKCQ, ALG10, CALHM1, PRR27, ZNF57, RP11-577H5.1, C1orf210, WBP2NL, H2BW2, FAM209B, KB-1410C5.4, OFD1P13Y, CTD-2017D15.1, AC208162.1, AC225828.1, AC254847.1, CRADD, TRGV3, FAAH2, AC087651.2, H2BW1, RPL30P1, RP11-187E13.3, APOOP5, TBCAP3,
RPL7AP12, RPS29P13, OR5K2, PABPC1P5, ZNF165, CH17-262O2.2, NIPA2P2, CCNT2P1, RP11-454H13.1, TRAV13-1, ABHD17AP3, TRAV26-1, NSRP1P1, RAD1P2, SUMO1P1, AC254995.1, RFPL2, IL27, RP3-323K23.3, TRBV14, IPMKP1, TRAJ26, RP11-161H23.8, RP11-640N20.1, RP11-537I16.2,
EIF1P4, HPCAL4, RP11-77K12.7, TRAJ53, AC010150.1, CRIP1P4, CLECL1, AC011816.1, RP11-328L11.1, RP11-767N6.2, KRTCAP3, CXorf65, OR10AE3P, AKR1C7P, FXYD7, RP4-612B18.3, RP11-307O1.1, ATP13A5, CD1C, RP11-356M17.1, CTD-3141N22.1, RP11-478C6.4, RP11-496H1.1, RP3-437C15.1, MYL11,
AF277315.13, RP13-483F6.2, RP5-1053E7.2, CYCSP55, HIF1AP1, RPL38P4, RP3-403A15.1, ZNF8-ERVK3-1, CRIP1P2, RP11-439K3.4, AC073551.1, PABPC1P3, TNFRSF18, IPO7P1, KRASP1, RP11-249C24.12, ELOCP32, EIF1P5, CYP2D7, RP11-829H16.5, CCL15, RP11-344N17.11, ZNF701, RP11-511B7.1, RP11-164N20.2,
RP11-178C3.6, CTSG, RP4-539M6.18, RP11-753C18.8, HSPE1P18, RP11-502F1.2, TSPAN32, FCER1A, YWHAZP6, NUFIP1P1, NPIPA3, RP11-262M14.2, RP11-654E17.2, ZNF101P2, MRPL37P1, FGF21, PNLIPRP1, XXBAC-BCX105G6.12, CLEC4A, CCDC77, RP11-490K7.4, AC104843.4, AC090154.1, AC006445.6, AF165138.7,
AMZ2P2, SPTLC1P5, RP11-209A2.1, RP11-270C12.3, AC105052.1, TRAF6P1, RP11-259P15.1, SNRPGP1, MTERF3, RP11-108B14.4, S100A8, EEF1A1P39, HPGDS, RP11-666A8.11, CCDC198, ABCG5, TIMM17BP1, RP11-365O16.1, AASDHPPT, RP4-736I12.1, FPR2, COX4I1P2, CYCSP46, NDUFB4P9, RP11-446E24.4,
RP11-91I11.1, RP11-497K15.1, CELA2A, ARSF, RP11-216N21.1, MISFA, PDCD1, RP5-994D16.12, OTOG, RPL21P40, RP11-451M19.2, IMMP1LP2, RP11-686D22.6, RPS26P34, RP11-436J20.1, CTB-31N19.4, TRGV2, CYP2F1, TMEM210, AC005517.3, HLA-DRB2, MRPS21P3, RAC1P1, RP11-504P24.5, RP11-144C15.1,
FMO4, CCL19, SMIM1, PPIAP20, RPS3AP1, USP9YP3, RP11-112N19.1, RP11-104C4.6, RP11-490D19.8, RPL21P107, CDC42P6, RPL5P20, OR8S1, DYNLL1P6, RP11-25H11.1, TRAV12-3, RP11-959I15.1, PAX3, FRG1KP, ADGRG4, LYLDT1, CYP4F30P, RP11-183C12.1, AL355480.3, C9orf50,
RP11-212D19.4, RP11-175I6.1, RPL36AP6, CTB-88F18.3, SMPD4P1, GZMM, CTLA4, RP11-364B6.2, CTC-463N11.1, RP5-890O15.3, BCRP3, AL353898.1, NOTO, RP11-193F5.4, AC096649.1, ALK, AC068831.11, RP11-122C5.2, RP11-321A17.3, CTA-242H14.1, RPL23AP58, EIF1P3, AC006445.7, KBTBD8, RP11-206L10.8,
RP11-641C17.1, RP11-157F20.1, TRGVB, SLC25A41, TRAV18, RP11-485C11.1, NSMCE3, LSM3P3, CCT4P2, HMGN3P1, RP1-140K8.2, FMO3, IMMP1L, EIF5P1, SEPTIN7P3, BEST2, NPM1P2, AC108925.1, RPL35AP19, CCR6, CTC-539A10.7, IGSF22, HSBP1P2, RPL12P30, RP5-1189B24.1,
CTC-559E9.6, MICOS10P2, RP3-481F12.1, LY6G5C, RP11-30K9.7, ARMC8P1, CFAP52, RP11-730A19.7, RP13-824C8.2, RPL31P59, QNG1, BRDT, RFX4, MORN3, FABP5P11, DMRT1, RP11-624J6.2, PRR13P5, RP11-66N5.2, RP3-522D1.2, AL138479.3, RP11-402J7.2, AP000344.4, RPL17P1, SIRPB3P,
RPS8P6, RP11-162A23.5, MTATP6P17, HIGD1AP10, NPM1P22, UBBP3, RP11-33I11.3, CFHR3, DSG3, RPSAP24, RP11-90H3.2, OR1J1, AIPL1, CTB-47B8.5, RPL35P9, SLC6A11, RP11-457K10.2, HNRNPA1P3, PINLYP, MCHR2, AC093106.4, DNAJC28, PRKN, AC005086.1, AC093162.3
